# positive regulation of cell cycle switching, mitotic to meiotic cell cycle

Organism: Schizosaccharomyces pombe
Source: Gene Ontology annotations
Aspect: biological process
Evidence codes: EXP inferred from experiment

Any process that activates or increases the frequency, rate or extent of mitotic to meiotic cell cycle switching, the process in which a cell switches cell cycle mode from mitotic to meiotic division.

Genes annotated directly (2):
- ssp1 (calcium/calmodulin-dependent (CaMKK) protein kinase Ssp1): involved in, EXP PMID:22375066
- ssp2 (AMP-activated serine/threonine-protein kinase catalytic subunit Ssp2): involved in, EXP PMID:22375066

Identifier: GO:0140648
Parent terms: is a positive regulation of meiotic cell cycle; is a positive regulation of cell cycle process; is a regulation of cell cycle switching, mitotic to meiotic cell cycle
Regulates: positively regulates cell cycle switching, mitotic to meiotic cell cycle
